Curated Gene Ontology annotations of one organism
Evidence codes: EXP inferred from experiment; IDA direct assay

chromosome (cellular component, GO:0005694)
- K9NVA6 (Dinoflagellate viral nucleoprotein 5): located in, IDA PMID:29670105; located in, EXP PMID:23159597

nucleus (cellular component, GO:0005634)
- K9NVA6: located in, IDA PMID:29670105; located in, EXP PMID:23159597

DNA binding (molecular function, GO:0003677)
- K9NVA6: enables, IDA PMID:29670105

Organism: Hematodinium sp.
